Gene list: GOBP_ACTIVATION_OF_ADENYLATE_CYCLASE_ACTIVITY
Species: Mus musculus
Database: MSigDB 2026.2.Mm, GO biological process
Description: activation of adenylate cyclase activity
Exact source: GO:0007190

Members (13):
- Acr (acrosin prepropeptide)
- Adcy1 (adenylate cyclase 1)
- Adcy2 (adenylate cyclase 2)
- Adcy3 (adenylate cyclase 3)
- Adcy4 (adenylate cyclase 4)
- Adcy7 (adenylate cyclase 7)
- Adcyap1 (adenylate cyclase activating polypeptide 1)
- Calca (calcitonin/calcitonin-related polypeptide, alpha)
- Drd1 (dopamine receptor D1)
- Ghrhr (growth hormone releasing hormone receptor)
- Gnal (guanine nucleotide binding protein, alpha stimulating, olfactory type)
- Lhcgr (luteinizing hormone/choriogonadotropin receptor)
- Vipr2 (vasoactive intestinal peptide receptor 2)
